Compound: ELTANOLONE
Species: Homo sapiens
Database: Probes & Drugs

Targets (6):
- GABRA1 (gamma-aminobutyric acid type A receptor subunit alpha1): biochemical pActivity 7.76
- GABRA2 (gamma-aminobutyric acid type A receptor subunit alpha2): biochemical pActivity 7.39
- GABRA3 (gamma-aminobutyric acid type A receptor subunit alpha3): biochemical pActivity 7.7
- GABRA4 (gamma-aminobutyric acid type A receptor subunit alpha4): biochemical pActivity 5.72
- GABRA5 (gamma-aminobutyric acid type A receptor subunit alpha5): biochemical pActivity 7.68
- GABRA6 (gamma-aminobutyric acid type A receptor subunit alpha6): biochemical pActivity 6.62
